Organism: Homo sapiens
Source: Gene Ontology annotations
Aspect: cellular component
Evidence codes: IBA biological aspect of ancestor; IDA direct assay; IPI physical interaction

Genes annotated directly (9):
- XPC: part of, IDA PMID:11259578
- ERCC5: part of, IDA PMID:11259578
- POLD1 (DNA polymerase delta 1, catalytic subunit): part of, IDA PMID:20713449
- ERCC8: part of, IDA PMID:12732143; IPI PMID:22118460; IBA
- ERCC4: part of, IDA PMID:10644440
- ERCC1: part of, IDA PMID:3290851; IDA PMID:7559382; IDA PMID:8197175
- CUL4A (cullin 4A): part of, IPI PMID:22118460
- DDB1 (damage specific DNA binding protein 1): part of, IPI PMID:22118460
- RBX1 (ring-box 1): part of, IPI PMID:22118460

Further genes annotated to more specific terms (7):
- BIVM (basic, immunoglobulin-like variable motif containing)
- CETN2 (centrin 2)
- ERCC3
- RAD23B
- SLX4 (SLX4 structure-specific endonuclease subunit)
- XPA
- XRCC1

GO term: nucleotide-excision repair complex
Any complex formed of proteins that act in nucleotide-excision repair.
Identifier: GO:0000109
Parent terms: is a nuclear protein-containing complex
Child terms with annotated genes: nucleotide-excision repair factor 1 complex (3); nucleotide-excision repair factor 3 complex (3); ERCC4-ERCC1 complex (4); XPC complex (3)
